# Ischiopatellar dysplasia

Organism: Homo sapiens
Source: Enrichr library Rare Diseases AutoRIF ARCHS4 Predictions
Set type: genes associated with a disease
Resource: https://amp.pharm.mssm.edu/geneshot/

Genes (200):
A1CF, A2M, ABAT, ABCG8, ACOT12, ACSM2B, ACSM5, ACSS3, ADGRA2, ADH1A, ADH1B, ADH6, AFM, AGT, AGXT, AHSG, AKR1C4, ALB, ALDH4A1, AMBP, ANGPTL3, AOX1, APOA5, APOC4-APOC2, APOH,
ARG1, ARHGAP35, ARHGEF12, ARHGEF17, ASGR1, ASGR2, ATN1, ATRN, BAAT, BHMT2, BOK, C1R, C1S, C2, C2orf72, C3, C4A, C4B, C4BPA, C4B_2, C5, C6, C8A, C8B, CDC42BPB,
CDC42EP1, CFB, CFH, CFHR2, CFHR5, CFI, CHPF, COL16A1, COL18A1, COL27A1, CP, CPB2, CSPG4, CTIF, CTNND1, CYP2A6, CYP2C8, CYP2C9, CYP4A11, CYP8B1, DAB2IP, DAG1, DPYS, DVL3, EMILIN1,
EPAS1, EPHX1, ERBB3, F11, F13B, F2, F5, F7, F9, FGA, FGB, FGG, FGL1, FKBP10, FOXP4, FTCD, GATM, GJB1, H6PD, HAO1, HDLBP, HGD, HGFAC, HP, HPD,
HPN, HPR, HPX, HRG, HSD17B6, HYAL1, IGSF3, INHBC, IRS1, ITIH1, ITIH2, ITIH3, ITIH4, KNG1, LAMB1, LAMB2, LRP1, LRP5, LTBP3, MAOB, MAP4, MAT1A, MBL2, MEGF8, MICAL3,
MST1, MTCL2, MTND4P20, MTSS2, MYO1B, NAV2, NDST1, NFIC, NFIX, NID1, NOMO1, NPAS2, NRBP2, OBSL1, ORM1, ORM2, PCDHGC3, PCSK6, PHLDB1, PLCG1, PLG, PLOD3, PLXNB1, PON1, PROC,
PRODH2, PTPRK, PXDC1, RAB5B, RHOB, RP4-608O15.3, RRBP1, SAA4, SASH1, SCARF2, SELENON, SEMA4G, SERPINA1, SERPINA11, SERPINA3, SERPINA4, SERPINA5, SERPINA7, SERPINC1, SERPIND1, SERPINF1, SERPINF2, SERPING1, SH3BP4, SH3PXD2A,
SLC12A4, SLC22A1, SLC22A7, SLC2A2, SLC38A3, SLCO1B1, SNX33, SORT1, SPTAN1, SPTBN1, TANC1, TBC1D16, TDO2, TF, TIMP2, TNS2, TSPAN9, TTYH3, UGT1A4, UGT2B10, UGT2B4, UGT2B7, VTN, ZC3H7B, ZCCHC24
